Organism: Caenorhabditis elegans
Source: WormBase anatomy annotations

Genes expressed here (4):
- egl-17 (uncharacterized protein): WBPaper00005841
- lag-2 (Protein lag-2): WBPaper00038408
- nhr-57 (Nuclear hormone receptor family member nhr-57): WBPaper00056812
- zmp-1 (Matrix metalloproteinase-A): WBPaper00004481

Structure: vulval cell
Hermaphrodite vulva
Identifier: WBbt:0004455
Parent terms: is a vulval syncytia precursor
